GO term: galacturonokinase activity
Species: Arabidopsis thaliana
Database: Gene Ontology annotations
Description: Catalysis of the reaction: alpha-D-galacturonate + ATP = 1-phospho-alpha-D-galacturonate + ADP + 2 H+.
Identifier: GO:0047912
Parent terms: is a kinase activity; is a phosphotransferase activity, alcohol group as acceptor
Aspect: molecular function
Evidence codes: IBA biological aspect of ancestor; IDA direct assay; IEA electronic annotation

Genes annotated directly (1):
- GalAK (galacturonic acid kinase): enables, IDA PMID:19509290; IEA; IBA

Shown not to apply (1):
- GLCAK (glucuronokinase G): enables, IDA PMID:19951951
